microRNA set: AF207550.1
Species: Homo sapiens
Database: miEAA, NPInter mature

microRNAs (1):
- hsa-miR-149-3p
